Gene set: Subependymal nodular heterotopia
Species: Homo sapiens
Database: Enrichr library Rare Diseases AutoRIF Gene Lists
Set type: genes associated with a disease
Resource: https://amp.pharm.mssm.edu/geneshot/

Genes (9):
- CALB2 (calbindin 2)
- CIC (capicua transcriptional repressor)
- FLNA (filamin A)
- IKBKG (inhibitor of nuclear factor kappa B kinase regulatory subunit gamma)
- L1CAM (L1 cell adhesion molecule)
- MECP2 (methyl-CpG binding protein 2)
- RAI1 (retinoic acid induced 1)
- RAN (RAN, member RAS oncogene family)
- SMS (spermine synthase)
